Organism: Homo sapiens
Source: Harmonizome dataset CTD Gene-Disease Associations
Set type: disease
Association: gene-disease associations by manual literature curation
Measurement: association by literature curation

Genes (16):
PRL CAT HTR2C SLC6A4 ARC GRIK2 CYP2D6 GDPD3 KCNJ3 BDNF KCNJ6 CASP3 SERPINA3 CYP3A4 GRIA1 INHBE

Gene list: Phobic Disorders
Link: http://ctdbase.org/detail.go?type=disease&acc=MESH:D010698
